nucleoside kinase activity
Homo sapiens, miEAA, miRPathDB GO Molecular function mature

microRNAs (3):
hsa-miR-34a-5p, hsa-miR-4712-3p, hsa-miR-143-3p
